Organism: Nakaseomyces glabratus CBS 138
Source: Gene Ontology annotations
Aspect: cellular component
Evidence codes: IEA electronic annotation

Genes annotated directly: located in, IEA (5):
- CAGL0E05940g
- FKS1 (1,3-beta-D-glucan synthase)
- CAGL0F05269g
- CAGL0M11968g
- CAGL0I09218g

Further genes annotated to more specific terms (1):
- CAGL0C02453g

GO term: cleavage furrow
The cleavage furrow is a plasma membrane invagination at the cell division site. The cleavage furrow begins as a shallow groove and eventually deepens to divide the cytoplasm.
Identifier: GO:0032154
Parent terms: is a plasma membrane region; part of cell division site
Child terms with annotated genes: cleavage furrow leading edge (1)
